Organism: Gallus gallus
Source: Gene Ontology annotations
Aspect: biological process
Evidence codes: IBA biological aspect of ancestor; IEA electronic annotation; ISS sequence or structural similarity

Genes annotated directly (4):
- RBM22 (RNA binding motif protein 22): involved in, IEA; ISS
- LOC422214 (nuclear cap binding protein subunit 2, 20kDa): involved in, IEA; ISS
- SF3A1 (splicing factor 3a subunit 1): involved in, IEA; IBA
- SDE2 (SDE2 telomere maintenance homolog): involved in, IBA; IEA

Genes annotated directly: involved in, IBA (12):
A0A8V0X8W5, AAR2, BCAS2, CACTIN, CCDC94, CLNS1A, CWC15, CWC22, PRPF4, SF3B1, SLU7, SYF2

Genes annotated directly: involved in, IEA (7):
C9orf78, DCPS, NCBP2, PRPF40A, PRPF4B, RBM17, WBP4

Further genes annotated to more specific terms (5):
PSIP1 FAM179B SNRPC SFSWAP SRSF1

GO term: mRNA cis splicing, via spliceosome
The joining together, after removal of an intervening sequence composed of one or more introns, of two segments of the same RNA molecule via spliceosomal catalysis to produce an mRNA composed only of exon sequences that all came from the same primary transcript.
Identifier: GO:0045292
Synonyms: nuclear mRNA cis splicing, via spliceosome
Parent terms: is a mRNA splicing, via spliceosome
Child terms with annotated genes: mRNA 5'-splice site recognition (5)
